GO term: sodium ion transport
Species: Mus musculus
Database: Gene Ontology annotations
Description: The directed movement of sodium ions (Na+) into, out of or within a cell, or between cells, by means of some agent such as a transporter or pore.
Identifier: GO:0006814
Synonyms: sodium transport
Parent terms: is a metal ion transport
Child terms with annotated genes: renal sodium ion transport (21); sodium ion transmembrane transport (161)
Aspect: biological process
Evidence codes: IBA biological aspect of ancestor; IDA direct assay; IEA electronic annotation; IGI genetic interaction; IMP mutant phenotype; ISO sequence orthology; ISS sequence or structural similarity; NAS non-traceable author statement; TAS traceable author statement

Genes annotated directly (40):
- Slc17a3 (solute carrier family 17 (sodium phosphate), member 3): involved in, ISS
- Asic2 (acid-sensing ion channel 2): acts upstream of or within, IDA PMID:11306621; IDA PMID:9368048 | involved in, IEA
- Scn11a (sodium channel, voltage-gated, type XI, alpha): acts upstream of or within, IDA (occurs in neuron) PMID:16029194 | involved in, IEA
- Slc5a6 (solute carrier family 5 (sodium-dependent vitamin transporter), member 6): involved in, IBA
- Atp1a4 (ATPase, Na+/K+ transporting, alpha 4 polypeptide): acts upstream of or within, IMP (occurs in sperm) PMID:21187400
- Scn1a (sodium channel, voltage-gated, type I, alpha): acts upstream of or within, IMP (occurs in bipolar neuron; occurs in hippocampus) PMID:16921370; IMP (occurs in GABAergic neuron; occurs in hippocampus) PMID:16921370; IMP (occurs in Purkinje cell; occurs in cerebellum Purkinje cell layer) PMID:17928448 | involved in, IEA
- Catsper3 (cation channel, sperm associated 3): acts upstream of or within, IMP (occurs in sperm) PMID:17227845 | involved in, IBA
- Slc5a5 (solute carrier family 5 (sodium iodide symporter), member 5): involved in, IBA; ISO
- Slc13a1 (solute carrier family 13 (sodium/sulfate symporters), member 1): involved in, IBA; ISO; IEA
- Slc9a1 (solute carrier family 9 (sodium/hydrogen exchanger), member 1): acts upstream of or within, IDA PMID:10666043 | involved in, IEA
- Fgf13 (fibroblast growth factor 13): involved in, IMP (occurs in regular ventricular cardiac myocyte) PMID:21817159
- Scn10a (sodium channel, voltage-gated, type X, alpha): acts upstream of or within, IDA (occurs in neuron) PMID:16029194 | involved in, IEA; ISO
- Slc4a4 (solute carrier family 4 (anion exchanger), member 4): acts upstream of or within, IDA PMID:9651366 | involved in, ISO
- Trpm3 (transient receptor potential cation channel, subfamily M, member 3): involved in, IDA PMID:15824111
- Scnn1b (sodium channel, nonvoltage-gated 1 beta): acts upstream of or within, IDA PMID:10409305; IGI with Scnn1a PMID:16941024; IGI with Scnn1g PMID:16941024; IGI with Scnn1a PMID:17715136; 1 more | involved in, IMP (occurs in kidney cortex collecting duct epithelial cell; occurs in plasma membrane) PMID:10232677; IDA (occurs in plasma membrane) PMID:32079677; IEA; ISO
- Slc9a8 (solute carrier family 9 (sodium/hydrogen exchanger), member 8): involved in, IEA | acts upstream of or within, IDA PMID:15522866
- Kcnq1 (potassium voltage-gated channel, subfamily Q, member 1): involved in, IDA PMID:11527966; IMP PMID:11527966
- Scnn1a (sodium channel, nonvoltage-gated 1 alpha): acts upstream of or within, IDA PMID:10409305; IGI with Scnn1g PMID:16941024; IGI with Scnn1b PMID:16941024; IGI with Scnn1g PMID:17715136; 1 more | involved in, IMP (occurs in kidney cortex collecting duct epithelial cell; occurs in plasma membrane) PMID:10232677; IDA (occurs in plasma membrane) PMID:32079677; IEA; ISO
- Slc12a3 (solute carrier family 12, member 3): involved in, IMP PMID:10516289; ISO
- Slc38a7 (solute carrier family 38, member 7): involved in, IDA PMID:21511949
- Chp2 (calcineurin-like EF hand protein 2): acts upstream of or within, ISO PMID:12226101
- Slc9a3 (solute carrier family 9 (sodium/hydrogen exchanger), member 3): acts upstream of or within, IDA PMID:10666043 | involved in, IEA; ISO
- Slc5a8 (solute carrier family 5 (iodide transporter), member 8): involved in, IBA
- Scn2a (sodium channel, voltage-gated, type II, alpha): acts upstream of or within, IDA PMID:10827969 | involved in, IEA; ISO
- Slc23a1 (solute carrier family 23 (nucleobase transporters), member 1): involved in, ISS; IEA; ISO
- Slc5a4b (solute carrier family 5 (neutral amino acid transporters, system A), member 4b): acts upstream of or within, IDA PMID:21187287; IDA PMID:22301059
- Cpox (coproporphyrinogen oxidase): acts upstream of or within, TAS PMID:12470976
- Scn8a (sodium channel, voltage-gated, type VIII, alpha): involved in, NAS PMID:9828131; IEA; ISO
- Cnga1 (cyclic nucleotide gated channel alpha 1): involved in, ISS
- Scn4a (sodium channel, voltage-gated, type IV, alpha): acts upstream of or within, IDA PMID:11834499 | involved in, IEA; ISO
- Kcne3 (potassium voltage-gated channel, Isk-related subfamily, gene 3): involved in, IDA PMID:11527966; IMP PMID:11527966
- Catsper4 (cation channel, sperm associated 4): acts upstream of or within, IMP (occurs in sperm) PMID:17227845 | involved in, IBA
- Slc8a1 (solute carrier family 8 (sodium/calcium exchanger), member 1): acts upstream of or within, IDA PMID:10075718; TAS PMID:15336980 | involved in, ISO
- Scn2b (sodium channel, voltage-gated, type II, beta): acts upstream of or within, IMP PMID:16870743
- Scnn1g (sodium channel, nonvoltage-gated 1 gamma): acts upstream of or within, IDA PMID:10409305; IGI with Scnn1a PMID:16941024; IGI with Scnn1b PMID:16941024; IGI with Scnn1a PMID:17715136; 1 more | involved in, IMP (occurs in kidney cortex collecting duct epithelial cell; occurs in plasma membrane) PMID:10232677; IDA (occurs in plasma membrane) PMID:32079677; IEA; ISO
- Asic3 (acid-sensing ion channel 3): acts upstream of or within, ISO | involved in, IEA; ISO
- Slc9a2 (solute carrier family 9 (sodium/hydrogen exchanger), member 2): acts upstream of or within, IDA PMID:10666043 | involved in, IEA
- Pkd2 (polycystin 2, transient receptor potential cation channel): involved in, IDA PMID:29443690
- Scn5a (sodium channel, voltage-gated, type V, alpha): involved in, IEA; ISO | acts upstream of or within, IDA PMID:11834499
- Slc5a12 (solute carrier family 5 (sodium/glucose cotransporter), member 12): involved in, IBA

Genes annotated directly: involved in, ISO (5):
- Cnga3 (cyclic nucleotide gated channel alpha 3)
- Atp1a1 (ATPase, Na+/K+ transporting, alpha 1 polypeptide)
- Slc8a2 (solute carrier family 8 (sodium/calcium exchanger), member 2)
- Slc12a1 (solute carrier family 12, member 1)
- Slc12a2 (solute carrier family 12, member 2)

Genes annotated directly: involved in, IEA (15):
Atp1b2, Slc9a7, Scn3a, Scn1b, Scn9a, Asic5, Commd3, Scn7a, Slc9a6, Asic4, Slc9a9, Atp4b, Atp1b4, Asic1, Slc9a4

Genes annotated directly: involved in, IEA; ISO (8):
- Atp1b1 (ATPase, Na+/K+ transporting, beta 1 polypeptide)
- Atp1b3 (ATPase, Na+/K+ transporting, beta 3 polypeptide)
- Scn3b (sodium channel, voltage-gated, type III, beta)
- Scn4b (sodium channel, type IV, beta)
- Slc34a3 (solute carrier family 34 (sodium phosphate), member 3)
- Slc4a11 (solute carrier family 4, sodium bicarbonate transporter-like, member 11)
- Slc9a5 (solute carrier family 9 (sodium/hydrogen exchanger), member 5)
- Slc9b2 (solute carrier family 9, subfamily B (NHA2, cation proton antiporter 2), member 2)

Genes annotated directly: involved in, ISO; IEA (5):
Atp1a2 Atp1a3 Slc20a1 Slc8a3 Tmem43

Genes annotated directly: involved in, ISS; ISO (4):
Cnga2, Cnga4, Cngb1, Prss30

Further genes annotated to more specific terms (116):
Slc17a4, Slc6a7, Slc5a9, Slc17a2, Umod, Slc6a9, Slc6a4, Slc17a6, Ednra, Nherf1, Wnk3, Atp4a, Slc17a1, Mcoln1, Slc34a2, Grin2a, Mcoln3, Slc6a17, Slc4a7, Slc5a11, Ano6, Slc28a3, Cacna1i, Slc13a2, Ednrb,
Slc24a4, Slc4a8, Slc6a15, Slc5a10, P2rx7, Slc38a4, Slc4a10, Atp12a, Stk39, Trpv3, Grin1, Edn1, Slc13a3, Trpm5, Slc24a1, Tpcn2, Slc6a20a, Slc8b1, Osr1, Ppp3ca, Slc24a3, Slc38a2, Tpcn1, Slc6a14, Nalf1,
Slc6a11, Slc6a6, Slc13a4, Kcnk3, Slc6a12, Slc38a1, Slc17a7, Klhl3, Kcnj1, Slc9c1, Cnnm4, Cftr, Kcnk1, Slc17a8, Unc80, Tmem65, Slc6a13, Slc5a4a, Guca2b, Trpm4, Slc6a19, Hcn3, Slc38a5, Slc6a1, Nppa,
Slc24a5, Maged2, Slc34a1, Slc4a5, Hcn2, Atp6v1b1, Slc20a2, Cul3, Hcn4, Slc6a16, Slc6a21, Cacna1g, Nedd4l, Slc6a18, Slc5a2, Slc60a2c, Chp1, Oxsr1, Wnk4, Kcnq2, Slc41a1, Slc6a5, Slc5a1, Kcnk9, Slc5a3,
Slc24a2, Wnk1, Slc6a3, Slc41a3, Slc6a8, Pkd2l1, Agt, Hcn1, Nalcn, Cacna1h, Slc4a9, Slc6a2, Unc79, Slc6a20b, Slc13a5, Prkca
